# negative regulation of intrinsic apoptotic signaling pathway by p53 class mediator

Organism: Rattus norvegicus
Source: Gene Ontology annotations
Aspect: biological process
Evidence codes: IEA electronic annotation; ISO sequence orthology; ISS sequence or structural similarity

Any process that stops, prevents or reduces the frequency, rate or extent of intrinsic apoptotic signaling pathway by p53 class mediator.

Genes annotated directly (3):
- Mdm2 (MDM2 proto-oncogene): involved in, IEA; ISO
- Ppef1 (protein phosphatase with EF-hand domain 1): involved in, ISS; ISO
- Prkn (parkin RBR E3 ubiquitin protein ligase): involved in, IEA; ISO

Genes annotated directly: involved in, ISO (5):
Sh3glb1, Kdm1a, Mir21, Mdm4, Armc10

Genes annotated directly: acts upstream of or within, ISO (4):
Cep63, Pttg1ip, Rrm2b, Rrn3

Further genes annotated to more specific terms (12):
Atad5, Bcl2l12, Bdkrb2, Cd44, Cd74, Ell3, Marchf7, Mif, Muc1, Sirt1, Triap1, Zfp385a

Identifier: GO:1902254
Synonyms: down regulation of intrinsic apoptotic signaling pathway by p53 class mediator; down regulation of intrinsic apoptotic signaling pathway by signal transduction by p53 class mediator; down-regulation of intrinsic apoptotic signaling pathway by p53 class mediator; down-regulation of intrinsic apoptotic signaling pathway by signal transduction by p53 class mediator; downregulation of intrinsic apoptotic signaling pathway by p53 class mediator; downregulation of intrinsic apoptotic signaling pathway by signal transduction by p53 class mediator
Parent terms: is a negative regulation of signal transduction by p53 class mediator; is a regulation of intrinsic apoptotic signaling pathway by p53 class mediator; is a negative regulation of intrinsic apoptotic signaling pathway
Regulates: negatively regulates intrinsic apoptotic signaling pathway by p53 class mediator
Child terms with annotated genes: negative regulation of intrinsic apoptotic signaling pathway in response to DNA damage by p53 class mediator (12); negative regulation of intrinsic apoptotic signaling pathway in response to osmotic stress by p53 class mediator (1)
